Set: G13 Signaling Pathway Mus musculus WP298
Species: Mus musculus
Database: Enrichr library WikiPathways 2016
Set type: genes taking part in a curated pathway
Resource: http://www.wikipathways.org/index.php/Download_Pathways

Genes (35):
Apbb3, Arhgdib, Arhgdig, Arhgef1, Cfl2, Cit, Diaph1, Gna13, Iqgap1, Iqgap2, Limk1, Map3k4, Mapk10, Mybph, Myl1, Pak3, Pfn1, Pik3ca, Pik3cb, Pik3cd, Pik3r2, Pip4k2a, Pkn1, Ppp1cb, Rac1,
Rhoa, Rhpn2, Rock1, Rock2, Rps6kb1, Rtkn, Sh3rf1, Sra1, Tnk2, Was
